Transcription factor: EPAS1 (endothelial PAS domain protein 1)
Species: Homo sapiens
Database: ChEA3 tissue library, adipose
Content: genes co-expressed with the factor in samples of this tissue

Co-expressed genes (300):
ARHGEF7, ABLIM1, CTNND1, SHE, A2M, ADGRF5, FGD5, PTPRB, CDH5, SNX1, AFDN, CEP68, SUN1, FLT1, STAT5B, DIPK2B, BTNL9, ITPKB, PARM1, SORBS1, KDR, CD93, TEK, PTPRM, CD300LG,
S1PR1, MMRN2, AIF1L, EPB41L2, PECAM1, TACC1, ZNF366, PHLDB1, PDE2A, SHROOM4, EFCAB14, IKBKB, KLF8, EZH1, MAN2A2, ABLIM3, KLF11, BAZ2A, LAMA3, VWF, FLI1, LDB2, CBX7, DSG2, EEF2K,
MTUS1, DAAM2, GSE1, MYO5C, DENND11, NOTCH4, ATXN1L, HLA-E, LRCH1, CNTNAP3B, F8, SEC14L1, HIP1, ANKRD29, CCDC88C, GIMAP8, MLLT6, MT-ND5, CYYR1, SPARCL1, RAPGEF3, MAGI1, CRY2, CD34, ADGRG1,
PRKCH, KIAA1671, DNAAF9, CCDC85A, ROBO4, KLHL3, ERG, DOCK9, BICRAL, AQP7, TNRC6A, SV2B, TCF4, GUCY1A1, ZNF704, ITGA1, MFSD6, CYP26B1, KIAA1217, CACHD1, NLRP1, ARPIN, SH3BGRL2, SLC60A1, NTRK2,
AGO4, MCAM, ARHGEF15, POU6F1, ITIH5, ETS1, WASF2, ADGRL4, TGFBR2, GARRE1, ANKRD40, MYCT1, FRY, TNN, PKP4, GIMAP6, RNF38, NEURL1B, SYNPO, RAPGEF5, OGA, COL25A1, JAM2, CDS2, PGM5,
PDGFB, SOX7, MYO1C, SIK2, PTPN21, MAPT, FOXO4, MARF1, DDX17, CHRDL1, SASH1, TIMP3, PREX2, GABRE, MT-CO1, PCDH1, PHF2, FOXJ3, LRRC8C, STARD9, ARAP3, GPRC5B, TGOLN2, PLCG1, MTURN,
SEMA3G, POGZ, ST6GAL1, APBB2, GPRASP1, N4BP2L1, FRMD3, ECE1, TXNIP, ANO1, RBMS2, RGS6, PALMD, CALM1, C6orf141, BCL2, SMARCC2, ALS2CL, TRAK1, MTMR12, TENT4A, ADCY6, FYCO1, PALM2AKAP2, ARHGEF6,
MT-ND4, DCAF5, ANKS1A, LIMCH1, RNF180, MECOM, GNAL, PIK3CB, TMTC1, CTD-2224J9.8, TSPAN18, KHNYN, DACH1, LNX1, EMCN, DYNC1LI2, RGS5, PIK3R3, ZNF662, GIPC3, TNS1, PLIN1, PDZD2, TAL1, MARK1,
MEOX2, SCN4B, ESYT1, MCF2L, SNRNP200, NOD1, DSC2, KL, PPP1R13B, TSHZ2, DYSF, HECW2, NKTR, CTDSP2, SIPA1L2, CASP10, NPIPB5, PRPF3, FAM107A, ITSN1, KDM3B, PER3, AC013461.1, PRELP, ZMAT1,
NLGN4X, EIF4E3, RBPMS, PCDHB4, SLC44A2, TIE1, ITSN2, SLC9A8, MYO6, MT-ND1, ATP2B4, STARD8, JMJD7-PLA2G4B, GATAD1, FNBP4, DDX42, ENPP4, ENTREP1, ESAM, FREM1, MT-ND2, TM4SF18, TRARG1, SEMA6A, DNM3,
SMARCA2, FAXDC2, PODXL, PLEKHH2, ANGPTL2, KAT2B, SH3D19, COBLL1, ENPEP, RALGAPA2, GHR, FCHSD2, RASSF3, CARD8, MFNG, PCDH12, ADD1, MAOA, MYRIP, ZNF592, TTLL3, SEC31B, POLI, C2CD2, ABCA5,
NR2C2, SPTLC2, ADAM22, HPS4, PPP1R12B, WNK1, TMEM132C, CALCOCO2, RIMKLB, THSD7B, USP4, CNTNAP3, EBF1, PFKFB3, ETV3, PCDHB12, FRMD4A, DDHD2, CYP4X1, NDRG2, FBXO11, PIK3C2B, LUC7L2, FAM124B, YPEL2
